Organism: Homo sapiens
Source: miEAA, miRTarBase mature

microRNAs (2):
- hsa-miR-26b-5p
- hsa-miR-339-5p

microRNA set: HSPA12A
